Organism: Xenopus tropicalis
Source: Gene Ontology annotations
Aspect: biological process
Evidence codes: IBA biological aspect of ancestor; IEA electronic annotation

Genes annotated directly (4):
- prps1 (phosphoribosyl pyrophosphate synthetase 1): acts upstream of or within, IEA | involved in, IBA
- prps2 (phosphoribosyl pyrophosphate synthetase 2): acts upstream of or within, IEA | involved in, IBA
- prpsap1 (phosphoribosyl pyrophosphate synthetase-associated protein 1): involved in, IBA
- prpsap2 (phosphoribosyl pyrophosphate synthetase-associated protein 2): involved in, IBA

GO term: 5-phosphoribose 1-diphosphate biosynthetic process
The chemical reactions and pathways resulting in the formation of 5-phosphoribose 1-diphosphate, also known as 5-phosphoribosyl-1-pyrophosphate.
Identifier: GO:0006015
Synonyms: 5-phosphoribose 1-diphosphate anabolism; 5-phosphoribose 1-diphosphate biosynthesis; 5-phosphoribose 1-diphosphate formation; 5-phosphoribose 1-diphosphate synthesis; 5-phosphoribosyl-1-pyrophosphate biosynthesis; 5-phosphoribosyl-1-pyrophosphate biosynthetic process
Parent terms: is a ribose phosphate biosynthetic process; is a 5-phosphoribose 1-diphosphate metabolic process
